# 20220088-SuppTable2

Organism: Homo sapiens
Source: Harmonizome dataset GeneSigDB Published Gene Signatures
Set type: PubMedID
Association: gene-PubMedID associations by PubMedID of publication reporting gene signature
Measurement: association by data aggregation

Genes (116):
- IL13RA1 (interleukin 13 receptor subunit alpha 1)
- G0S2 (G0/G1 switch 2)
- HAVCR2 (hepatitis A virus cellular receptor 2)
- PDGFA (platelet derived growth factor subunit A)
- CXCL8 (C-X-C motif chemokine ligand 8)
- NT5E (5'-nucleotidase ecto)
- RIMKLB (ribosomal modification protein rimK like family member B)
- CCR5 (C-C motif chemokine receptor 5)
- ANKRD36BP2 (ankyrin repeat domain 36B pseudogene 2)
- SLC8A1 (solute carrier family 8 member A1)
- HSPA6 (heat shock protein family A (Hsp70) member 6)
- FCER1G (Fc epsilon receptor Ig)
- SVIL (supervillin)
- IL1R2 (interleukin 1 receptor type 2)
- TNFRSF9 (TNF receptor superfamily member 9)
- SATB1 (SATB homeobox 1)
- PLAG1 (PLAG1 zinc finger)
- CCL3L1 (C-C motif chemokine ligand 3 like 1)
- ADPRM (ADP-ribose/CDP-alcohol diphosphatase, manganese dependent)
- IGF1R (insulin like growth factor 1 receptor)
- FCER1A (Fc epsilon receptor Ia)
- LAYN (layilin)
- IFI30 (IFI30 lysosomal thiol reductase)
- CTSK (cathepsin K)
- TXK (TXK tyrosine kinase)
- TCEA3 (transcription elongation factor A3)
- CSTA (cystatin A)
- PTCH1 (patched 1)
- RAB31 (RAB31, member RAS oncogene family)
- HSPA1A (heat shock protein family A (Hsp70) member 1A)
- CYBB (cytochrome b-245 beta chain)
- TMEM131L (transmembrane 131 like)
- IL1R1 (interleukin 1 receptor type 1)
- SAMSN1 (SAM domain, SH3 domain and nuclear localization signals 1)
- PCSK5 (proprotein convertase subtilisin/kexin type 5)
- PLXDC1 (plexin domain containing 1)
- CADM1 (cell adhesion molecule 1)
- CLEC7A (C-type lectin domain containing 7A)
- CTNNA1 (catenin alpha 1)
- WHAMMP2 (WHAMM pseudogene 2)
- HLA-DRA (major histocompatibility complex, class II, DR alpha)
- LYZ (lysozyme)
- BCAT1 (branched chain amino acid transaminase 1)
- DACT1 (dishevelled binding antagonist of beta catenin 1)
- ICA1L (islet cell autoantigen 1 like)
- MOCS2 (molybdenum cofactor synthesis 2)
- ITGA6 (integrin subunit alpha 6)
- DUSP4 (dual specificity phosphatase 4)
- CORO1C (coronin 1C)
- ICA1 (islet cell autoantigen 1)
- RTN1 (reticulon 1)
- APBA2 (amyloid beta precursor protein binding family A member 2)
- MARCKS (myristoylated alanine rich protein kinase C substrate)
- AMIGO1 (adhesion molecule with Ig like domain 1)
- RETREG1 (reticulophagy regulator 1)
- TRABD2A (TraB domain containing 2A)
- PLA2G7 (phospholipase A2 group VII)
- FHIT (fragile histidine triad diadenosine triphosphatase)
- CCR1 (C-C motif chemokine receptor 1)
- BASP1 (brain abundant membrane attached signal protein 1)
- CD58 (CD58 molecule)
- SRSF11 (serine and arginine rich splicing factor 11)
- HLA-DQB1 (major histocompatibility complex, class II, DQ beta 1)
- IL33R (interleukin 33 receptor)
- CD74 (CD74 molecule)
- HLA-DRB1 (major histocompatibility complex, class II, DR beta 1)
- PHLDA1 (pleckstrin homology like domain family A member 1)
- CD1A (CD1a molecule)
- CSF2RB (colony stimulating factor 2 receptor subunit beta)
- TACSTD2 (tumor associated calcium signal transducer 2)
- GOLIM4 (golgi integral membrane protein 4)
- IL1RN (interleukin 1 receptor antagonist)
- MDS2 (myelodysplastic syndrome 2 translocation associated)
- PLAUR (plasminogen activator, urokinase receptor)
- C2orf68 (chromosome 2 open reading frame 68)
- HLA-DRB6 (major histocompatibility complex, class II, DR beta 6 (pseudogene))
- TSPAN13 (tetraspanin 13)
- PRKCA (protein kinase C alpha)
- MPEG1 (macrophage expressed 1)
- TRIB1 (tribbles pseudokinase 1)
- TIGIT (T cell immunoreceptor with Ig and ITIM domains)
- VSIG1 (V-set and immunoglobulin domain containing 1)
- SUSD4 (sushi domain containing 4)
- CACHD1 (cache domain containing 1)
- FAM153A (family with sequence similarity 153 member A)
- DPPA4 (developmental pluripotency associated 4)
- MAF (MAF bZIP transcription factor)
- FOXP3 (forkhead box P3)
- MASP2 (MBL associated serine protease 2)
- ARHGAP18 (Rho GTPase activating protein 18)
- CTLA4 (cytotoxic T-lymphocyte associated protein 4)
- HSPA1B (heat shock protein family A (Hsp70) member 1B)
- CXCL16 (C-X-C motif chemokine ligand 16)
- NPAS2 (neuronal PAS domain protein 2)
- GK (glycerol kinase)
- EMP1 (epithelial membrane protein 1)
- CST3 (cystatin C)
- SPP1 (secreted phosphoprotein 1)
- MIR147B (microRNA 147b)
- LEF1 (lymphoid enhancer binding factor 1)
- MIR21 (microRNA 21)
- CXCR6 (C-X-C motif chemokine receptor 6)
- HLA-DQA2 (major histocompatibility complex, class II, DQ alpha 2)
- DAB2 (DAB adaptor protein 2)
- VDR (vitamin D receptor)
- MMP9 (matrix metallopeptidase 9)
- PTMS (parathymosin)
- TSPAN5 (tetraspanin 5)
- NRCAM (neuronal cell adhesion molecule)
- ADM (adrenomedullin)
- SDC4 (syndecan 4)
- MPP7 (MAGUK p55 scaffold protein 7)
- GPRASP1 (G protein-coupled receptor associated sorting protein 1)
- ENTPD1 (ectonucleoside triphosphate diphosphohydrolase 1)
- GPNMB (glycoprotein nmb)
- NCF4 (neutrophil cytosolic factor 4)

Study: PMID:20220088
Link: http://genesigdb.org/genesigdb/signaturedetail.jsp?signatureId=20220088-SuppTable2
